# Natural killer (NK) cells, Vaginal

Organism: Macaca mulatta
Source: singleCellBase
Tissue: Vaginal

Markers, PMID 32393800 (4):
- KLRC2 (killer cell lectin like receptor C2)
- KLRD1 (killer cell lectin like receptor D1)
- TYROBP (transmembrane immune signaling adaptor TYROBP)
- GranzymeB

Markers, PMID 32393800 (2):
GPR65, STAT3

Papers: T_ell-inducing vaccine durably prevents mucosal SHIV infection even with lower neutralizing antibody titers
